Organism: Mus musculus
Source: miEAA, miRWalk GO mature

microRNAs (5):
mmu-miR-24-3p, mmu-miR-15a-5p, mmu-let-7b-5p, mmu-miR-134-5p, mmu-miR-124-3p

microRNA set: GO0008206 bile acid metabolic process
